Transcription factor: MXD1 (MAX dimerization protein 1)
Species: Homo sapiens
Database: ChEA3 tissue library, prostate
Content: genes co-expressed with the factor in samples of this tissue

Co-expressed genes (300):
CXCL17, RP11-314N13.10, DHRS9, CEACAM6, APOBEC3A, EPHX3, CLCA4, KPNA7, RNASE7, NCCRP1, TMPRSS11D, PRDM1, CEACAM5, KRT78, CEACAM1, GRHL1, TTC9, SGPP2, DUOX2, GALNT5, NECTIN4, MUC21, VGLL1, KLF5, MYO5B,
C3orf52, SMCO2, ADGRF1, GRHL3, GAREM1, SESTD1, CYP4F11, MYZAP, NR1D1, CEACAM7, TMPRSS11A, MACC1, TGM5, FA2H, MUC20P1, PPP4R4, SPRR3, SDCBP2, AC069513.1, ELF3, GCSAM, TMPRSS4, IL1R2, FOXI2, MAP3K8,
ZSWIM6, PTPRH, PELI1, DUSP5, DUOXA2, DAPP1, NEURL3, KRT23, SERPINB3, WFDC2, GPRC5A, RNF39, TACSTD2, SERPINB1, PIM1, RAB11FIP1, CASP1P2, ZSCAN12P1, FOXQ1, IRAK2, CYP2B7P, ITGA2, GPX2, DENND2C, TNFRSF21,
CD55, GABRP, ELF1, HSPA6, LYST, ZNF165, MUC20, TPSP2, PGLYRP3, ZNF750, SERTAD2, ANXA1, DUOXA1, GCLM, MUC4, RNF183, SMAD3, HMOX1, RASSF5, CAPN14, TMEM238L, DSG4, IRF2, B3GNT3, SLC9C1,
LYN, KRT17P1, TBC1D3E, KRT13, BACH2, AC010733.5, HK2P1, LIPH, APOL1, LMO7, ARL14, FBXW10B, GLRXP3, EGR4, DTX4, IL7, OVOL1, ANKRD22, TGM7, AKIRIN2, SLC20A2, HIVEP2, MAST4, ADM, KRT16P1,
B3GNT8, KRTAP3-1, HLA-G, ETV6, CLCF1, ABI1, IFNGR2, OTUD4, PIK3IP1, ADGRF4, TNFAIP3, ALOX12, KRT17P2, TRIM31, KDM7A, AKR1C1, STX11, LCN2, LURAP1L, KLK10, S100P, PLIN2, LIPM, SLC25A47P1, HBEGF,
ZBTB7C, PADI1, KRT16P2, GSDMC, RP11-640B6.1, RP11-385D13.1, CLIC6, KRT16P3, VNN1, PSTPIP2, ACVR1, INPP1, SLK, TIAM1, MALL, PLAAT2, KRT4, TJP2, PGCKA1, GABRR2, RESF1, GCNT3, SPRR2G, CDCA4P2, SYF2P2,
CYP2AB1P, EPS8L1, CAB39, OXSR1, EDN1, KRT12, ITGB8, SNX9, RASA2, TMEM92, ZFAND2A, CLDN4, NFKB1, ARHGAP21, ARAP2, RPL7P25, ELK3, OR2A3P, ECM1, CARD17P, AC005626.3, RP11-689E3.2, BMP2, CREB5, SYNJ2,
SAT1, RTP4, DEDD2, DEFB1, IER5, PRSS22, SMURF1, CLDN1, AMPD3, RP11-247I13.6, HAS2, RHCG, RUNX2, SMIM5, KCNK1, RAP2B, TM4SF1, HRH1, BIRC3, RAET1L, AC013444.1, LRRC4, IL13RA2, PLAUR, LAYN,
TBC1D3D, GK, CD59, SGMS2, PPP1R15A, DNAJC19P3, NLRP7, AKR1C2, SRPX2, NCOA3, TAB2, TP53BP2, MAPK6P3, RPTN, FHIP1A, WASL, LYPD3, RPS2P44, ARRDC2, VILL, PPTC7, RIOK3, HCAR3, B4GALNT3, SLC14A1,
NXPE2, SQOR, SQSTM1, AC011513.3, IFNGR1, CXCL16, ZDHHC13, SLC34A2, CCNYL1, CAPN8, BMS1P8, GADD45A, CLIC5, B3GNT7, SOX7, CAMK1G, HCG4P8, TMEM217, ETS2, POLB, SLC26A9, SACK1B, MYO1B, USP53, RARRES1,
FUT3, ATP5MFP6, TANK, WARS1P1, GCOM1, TPM4, SERPINB4, WDR95P, N4BP1, FAM110C, MTUS1, IL1RN, NFE2L2, CYLD, LGALS3, TMBIM1, LHFPL2, HIVEP1, FCHO2, PPARD, ACTG1P14, ETV7, CLINT1, TRAF3IP3, FTLP14
